Organism: Mus musculus
Source: RegNetwork

Targets (608):
1600020E01Rik, 2410137M14Rik, 3110039M20Rik, 4930599N23Rik, 4931402G19Rik, 4932441J04Rik, 4933417E11Rik, 5930403L14Rik, 6430550D23Rik, 9330158H04Rik, 9530027J09Rik, A930004D18Rik, A930041C12Rik, Abcg5, Acsm5, Acvr2b, Adamts17, Adamts6, Adamtsl4, Adgrf4, Adgrf5, Aff1, Agrn, Agtr2, Aim1,
Amer1, Amotl1, Ankfy1, Ano1, Antxr1, Ap5m1, Apoa2, App, Arhgap24, Arhgef6, Asb2, Asf1b, Asic1, Asic2, Atxn7, Atxn7l3, AU040320, B2m, Bace1, BC024479, BC028528, Bdnf, Bhlhe22, Bst2, Cacna1c,
Calhm6, Camk1d, Camk2d, Ccbe1, Ccdc102a, Ccnd1, Ccr10, Cd40lg, Cd44, Cd55, Cdk11b, Cdkn2b, Celf2, Cenpi, Cfap53, Cfap68, Cfap77, Cfap97, Chchd5, Chchd7, Chd1, Chd4, Chmp5, Chst11, Cnot9,
Col11a1, Col4a1, Col4a4, Creld2, Cspp1, Ctrl, Cxcl10, Cxcl16, Cyb561d1, D030040B21Rik, D830032E09Rik, Dap3, Ddx17, Dennd2d, Dennd4b, Dleu2, Dlg1, Dll1, Dlx1, Dlx4os, Dnaaf19, Dnai4, Dpcd, Dusp10, Dync1i2,
E130102H24Rik, E2f3, Efcab9, Efna5, Eif1ax, Elk4, Epas1, Epb41l1, Eps15, Eri3, Erich2, Erich3, Evl, Evx2, Exo1, Exoc3l4, Extl2, Eya1, F3, Fabp4, Fam187a, Fam229a, Fam76b, Fat4, Fbln5,
Fbxo22, Fcgr1, Fh1, Fign, Fmn1, Fnip1, Foxl2os, Foxo4, Foxp1, Gata5os, Gatad2a, Gbp2b, Gdf10, Gemin7, Gli3, Glra1, Gm10336, Gm10549, Gm12191, Gm12530, Gm16294, Gm16551, Gm1715, Gm6878, Gpr52,
Gpsm3, Grhl1, Grina, Gsg1, H1f6, H2-Aa, H2-K1, H2-M1, H2-M10.1, H2-M10.3, H2-M10.5, H2-M10.6, H2-M11, H2-M3, H2-M9, H2-Q1, H2-Q4, H2ac20, H3f3b, Hectd2, Hlx, Hmx2, Hoxa11, Hoxc11, Hoxc8,
Hoxc9, Icam1, Ifi35, Ifna13, Ifna4, Ifnb1, Ift140, Il15ra, Il27, Inppl1, Insm2, Irf1, Irf4, Irf5, Irf6, Irf7, Irf8, Irf9, Isg15, Kash5, Kat2b, Kcna6, Kcnn2, Kctd1, Kctd16,
Kif13b, Kif2a, Kl, Kynu, L3mbtl3, Ldb2, Lgals3bp, Lgr4, Lifr, Lin9, Lmo1, Lonrf3, Lrrc4c, Lurap1l, Ly6g6f, Ly86, Mab21l1, Magi2, Map3k11, Mapk1ip1l, Mapk6, Mef2a, Meis1, Meox2, Mir1191,
Mir195b, Mir196b, Mir208a, Mir3093, Mir344i, Mir3572, Mir375, Mir3961, Mir3966, Mir3971, Mir450-1, Mir450-2, Mir450b, Mir451b, Mir453, Mir496b, Mir5098, Mir5104, Mir5108, Mir5119, Mir5135, Mir542, Mir568, Mir6238, Mir6240,
Mir6244, Mir6341, Mir6345, Mir6346, Mir6353, Mir6372, Mir6377, Mir6382, Mir6399, Mir6410, Mir6411, Mir6414, Mir6538, Mir669n, Mir678, Mir690, Mir707, Mir710, Mir761, Mir877, Mir9-1, Mir9-2, Mir9-3, mmu-let-7a-1-3p, mmu-let-7a-5p,
mmu-let-7d-5p, mmu-let-7f-1-3p, mmu-let-7f-2-3p, mmu-let-7f-5p, mmu-miR-1196-3p, mmu-miR-1196-5p, mmu-miR-1249-3p, mmu-miR-1249-5p, mmu-miR-130b-3p, mmu-miR-130b-5p, mmu-miR-133a-3p, mmu-miR-133a-5p, mmu-miR-134-3p, mmu-miR-134-5p, mmu-miR-137-3p, mmu-miR-137-5p, mmu-miR-149-3p, mmu-miR-149-5p, mmu-miR-17-3p, mmu-miR-17-5p, mmu-miR-183-3p, mmu-miR-183-5p, mmu-miR-1843a-3p, mmu-miR-1843a-5p, mmu-miR-187-3p,
mmu-miR-187-5p, mmu-miR-1894-3p, mmu-miR-1894-5p, mmu-miR-18a-3p, mmu-miR-18a-5p, mmu-miR-192-3p, mmu-miR-192-5p, mmu-miR-194-2-3p, mmu-miR-194-5p, mmu-miR-1940, mmu-miR-1957b, mmu-miR-1968-3p, mmu-miR-1968-5p, mmu-miR-196b-3p, mmu-miR-196b-5p, mmu-miR-199a-3p, mmu-miR-199a-5p, mmu-miR-19a-3p, mmu-miR-19a-5p, mmu-miR-19b-1-5p, mmu-miR-19b-3p, mmu-miR-208a-3p, mmu-miR-208a-5p, mmu-miR-20a-3p, mmu-miR-20a-5p,
mmu-miR-26a-1-3p, mmu-miR-26a-5p, mmu-miR-301a-3p, mmu-miR-301a-5p, mmu-miR-301b-3p, mmu-miR-301b-5p, mmu-miR-3058-3p, mmu-miR-3058-5p, mmu-miR-3073a-3p, mmu-miR-3073a-5p, mmu-miR-3093-3p, mmu-miR-3093-5p, mmu-miR-3097-3p, mmu-miR-3097-5p, mmu-miR-344d-1-5p, mmu-miR-344d-2-5p, mmu-miR-344d-3p, mmu-miR-3471, mmu-miR-3572-3p, mmu-miR-3572-5p, mmu-miR-375-3p, mmu-miR-375-5p, mmu-miR-376b-3p, mmu-miR-376b-5p, mmu-miR-376c-3p,
mmu-miR-376c-5p, mmu-miR-378a-3p, mmu-miR-378a-5p, mmu-miR-382-3p, mmu-miR-382-5p, mmu-miR-384-3p, mmu-miR-384-5p, mmu-miR-423-3p, mmu-miR-423-5p, mmu-miR-449a-3p, mmu-miR-449a-5p, mmu-miR-449b, mmu-miR-449c-3p, mmu-miR-449c-5p, mmu-miR-450a-1-3p, mmu-miR-450a-2-3p, mmu-miR-450a-5p, mmu-miR-450b-3p, mmu-miR-450b-5p, mmu-miR-466b-3p, mmu-miR-466b-5p, mmu-miR-467a-3p, mmu-miR-467a-5p, mmu-miR-485-3p, mmu-miR-485-5p,
mmu-miR-495-3p, mmu-miR-495-5p, mmu-miR-509-3p, mmu-miR-509-5p, mmu-miR-511-3p, mmu-miR-511-5p, mmu-miR-5129-3p, mmu-miR-5129-5p, mmu-miR-542-3p, mmu-miR-542-5p, mmu-miR-5619-3p, mmu-miR-5619-5p, mmu-miR-582-3p, mmu-miR-582-5p, mmu-miR-6243, mmu-miR-6392-3p, mmu-miR-6392-5p, mmu-miR-6537-3p, mmu-miR-6537-5p, mmu-miR-654-3p, mmu-miR-654-5p, mmu-miR-667-3p, mmu-miR-667-5p, mmu-miR-668-3p, mmu-miR-668-5p,
mmu-miR-669a-3p, mmu-miR-669a-5p, mmu-miR-676-3p, mmu-miR-676-5p, mmu-miR-692, mmu-miR-876-3p, mmu-miR-876-5p, mmu-miR-877-3p, mmu-miR-877-5p, mmu-miR-9-3p, mmu-miR-9-5p, mmu-miR-92a-1-5p, mmu-miR-92a-3p, mmu-miR-96-3p, mmu-miR-96-5p, mmu-miR-98-3p, mmu-miR-98-5p, Mocs3, Morf4l1-ps1, Mpc2, Mrpl9, Mrps23, Mt2, Mtf1, Mvp,
Myd88, Myh7, Myo9a, Myrf, Myt1, Nckap5, Ncoa7, Ndst4, Nelfb, Nkx2-1, Nol4, Nrap, Nron, Oas1d, Oas1e, Oas1f, Oas1h, Oas3, Oasl1, Ogfr, Or10g6, Or4m1, Or52b2, Or6x1, Osgep,
Osm, Otc, Otx1, Otx2, P2rx3, Pagr1a, Pard3, Pawr, Pax6, Pbx2, Pcdh7, Pcdhb1, Peak1, Piezo1, Pigv, Pik3r1, Pitx3, Pkp4, Pla2g2d, Plag1, Plekhf2, Plekhh3, Plekhm3, Plxnc1, Pml,
Ppp1r14c, Prdm16, Prickle2, Prkaa1, Prkacb, Prkag1, Prss1l, Prss2, Prss8, Psma3, Psmb10, Psmb2, Psme2, Ptbp2, Ptprb, Pus3, Rabgap1l, Rac1, Ralyl, Rbbp5, Rbl1, Rbm26, Rcan1, Rcan2, Rcn1,
Rims1, Rpl30, Rptor, Rsf1, Rtp4, Runx2, Rybp, Sall1, Sapcd1, Septin10, Serpini1, Sez6l2, Sfn, Sh2d4b, Sharpin, Shq1, Six3, Slc14a2, Slc37a3, Slc38a2, Slc44a4, Smad6, Smarcd2, Smarcd3, Snora81,
Snord11, Snord2, Sorbs1, Sp110, Sp8, Spa17, Spaca3, Spata7, Sppl2a, Spred2, Srek1, Srsf4, Stat1, Stk4, Ston2, Stpg3, Stx5a, Suco, Tada3, Taok2, Tap1, Tapbp, Tbl1x, Tcf15, Tdp1,
Tdrd9, Tex54, Tfap2b, Tfg, Tgfb3, Thbs1, Them6, Timd4, Tle3, Tlr9, Tmcc3, Tmem231, Tmem51os1, Tmprss13, Tmtc2, Tnfrsf4, Tob1, Tom1l1, Tox, Tppp2, Tra2a, Triap1, Trim44, Trmt6, Trp63,
Trpc3, Trpm3, Tspan5, Tstd1, Ttc33, Twist2, Ubd, Ube2i, Ubfd1, Unc13d, Usp18, Usp9x, Vac14, Vax1, Vcam1, Vps11, Vps26b, Vps37a, Vstm2b, Wbp4, Wdr13, Wdr44, Wdr47, Wdr95, Xpo6,
Xylt1, Zbtb20, Zeb2os, Zfp202, Zfyve1, Zmynd8, Znfx1, Znhit2

Regulator: Irf2 (interferon regulatory factor 2)
